# ARHGAP18

Organism: Homo sapiens
Source: miEAA, miRTarBase mature

microRNAs (45):
- hsa-miR-10a-5p
- hsa-miR-10b-5p
- hsa-miR-1233-5p
- hsa-miR-1237-5p
- hsa-miR-134-5p
- hsa-miR-15b-3p
- hsa-miR-2681-3p
- hsa-miR-3118
- hsa-miR-3136-5p
- hsa-miR-339-5p
- hsa-miR-3667-5p
- hsa-miR-4265
- hsa-miR-4282
- hsa-miR-4296
- hsa-miR-4322
- hsa-miR-4421
- hsa-miR-4439
- hsa-miR-4488
- hsa-miR-4513
- hsa-miR-451b
- hsa-miR-4648
- hsa-miR-4654
- hsa-miR-4696
- hsa-miR-4697-5p
- hsa-miR-4725-5p
- hsa-miR-4747-5p
- hsa-miR-4769-5p
- hsa-miR-486-3p
- hsa-miR-5187-3p
- hsa-miR-5196-5p
- hsa-miR-520f-5p
- hsa-miR-5699-3p
- hsa-miR-570-3p
- hsa-miR-581
- hsa-miR-593-3p
- hsa-miR-6501-3p
- hsa-miR-6759-5p
- hsa-miR-6778-5p
- hsa-miR-6796-5p
- hsa-miR-6818-3p
- hsa-miR-6846-5p
- hsa-miR-6848-5p
- hsa-miR-6855-3p
- hsa-miR-6857-3p
- hsa-miR-6895-3p
